Organism: Homo sapiens
Source: DISEASES (Jensen lab), knowledge channel; confidence from 1 to 5

Genes annotated directly (1):
- MECP2 (methyl-CpG binding protein 2): confidence 5, MedlinePlus

Term: X-linked intellectual disability-psychosis-macroorchidism syndrome
A syndromic X-linked intellectual disability characterized by moderate intellectual deficit, manic-depressive psychosis, pyramidal signs and macroorchidism that has material basis in mutation in the MECP2 gene on chromosome Xq28.
Identifier: DOID:0060827
Synonyms: INTELLECTUAL DEVELOPMENTAL DISORDER, X-LINKED, SYNDROMIC 16; Lindsay-Burn syndrome; mental retardation with psychosis, pyramidal signs, and macroorchidism; MRX16; MRX79; MRXS13
Parent terms: is a syndromic X-linked intellectual disability; is a syndrome; is a psychotic disorder; is a Muscle Spasticity
